ciliary body
Homo sapiens, TISSUES (Jensen lab), knowledge channel; confidence from 1 to 5

Tissue that includes the group of muscles that act on the eye lens to produce accommodation and the arterial circle of the iris. The inner ciliary epithelium is continuous with the pigmented retinal epithelium, the outer ciliary epithelium secretes the aqueous humour.

Identifier: BTO:0000260
Parent terms: part of eye
Aspect: BrendaTissueOBO

Genes annotated directly (2):
- PTGFR (prostaglandin F receptor): confidence 4, UniProtKB-RC
- MSRB2 (methionine sulfoxide reductase B2): confidence 4, UniProtKB-RC
